# nucleoside metabolic process

Organism: Xenopus laevis
Source: Gene Ontology annotations
Aspect: biological process
Evidence codes: IEA electronic annotation

The chemical reactions and pathways involving a nucleoside, a nucleobase linked to either beta-D-ribofuranose (a ribonucleoside) or 2-deoxy-beta-D-ribofuranose, (a deoxyribonucleoside), e.g. adenosine, guanosine, inosine, cytidine, uridine and deoxyadenosine, deoxyguanosine, deoxycytidine and thymidine (= deoxythymidine).

Genes annotated directly: acts upstream of or within, IEA (6):
mtap.L, pnp.L, pnp.S, upp1.L, upp2.L, upp2.S

Further genes annotated to more specific terms (9):
ada.S, ada2.L, ada2.S, adi1.L, adk.S, apip.S, hprt1.L, hprt1.S, prtfdc1.L

Identifier: GO:0009116
Synonyms: nucleoside metabolism
Parent terms: is a nucleobase-containing small molecule metabolic process; is a carbohydrate derivative metabolic process
Child terms with annotated genes: pyrimidine nucleoside metabolic process (2); ribonucleoside metabolic process (11); nucleoside biosynthetic process (5); nucleoside catabolic process (6); purine nucleoside metabolic process (9)
